CDC123
Homo sapiens, miEAA, miRTarBase mature

microRNAs (8):
hsa-miR-101-3p, hsa-miR-1227-3p, hsa-miR-16-5p, hsa-miR-30a-5p, hsa-miR-324-5p, hsa-miR-361-5p, hsa-miR-671-5p, hsa-miR-877-3p
